Organism: Homo sapiens
Source: DisGeNET, all sources
Class: Disease or Syndrome

Score 0.3 or more (2):
- CDKN1C (cyclin dependent kinase inhibitor 1C)
- POLE (DNA polymerase epsilon, catalytic subunit)

Score below 0.1, mostly text-mined (6):
- PCNA (proliferating cell nuclear antigen)
- NR0B1 (nuclear receptor subfamily 0 group B member 1)
- NR5A1 (nuclear receptor subfamily 5 group A member 1)
- STAR (steroidogenic acute regulatory protein)
- SGPL1 (sphingosine-1-phosphate lyase 1)
- SAMD9 (sterile alpha motif domain containing 9)

Disease: Intrauterine Growth Retardation, Metaphyseal Dysplasia, Adrenal Hypoplasia Congenita, And Genital Anomalies
UMLS: C1846009
